oligopeptide transmembrane transporter activity
Candida tropicalis MYA-3404, Gene Ontology annotations

Enables the transfer of oligopeptides from one side of a membrane to the other. Oligopeptides are molecules that contain a small number (2 to 20) of amino-acid residues connected by peptide linkages.

Identifier: GO:0035673
Parent terms: is a transmembrane transporter activity
Child terms with annotated genes: tripeptide transmembrane transporter activity (3); dipeptide transmembrane transporter activity (2)
Aspect: molecular function
Evidence codes: IEA electronic annotation

Genes annotated directly (3):
- CTRG_00918 (uncharacterized protein): enables, IEA
- CTRG_06219 (uncharacterized protein): enables, IEA
- OPT1 (oligopeptide transporter): enables, IEA

Further genes annotated to more specific terms (3):
CTRG_00874, CTRG_06212, OPT7
